Organism: Caenorhabditis elegans
Source: WormBase anatomy annotations

Genes expressed here (4):
- ceh-22 (Homeobox domain-containing protein;Homeobox protein ceh-22): WBPaper00027082
- cye-1 (G1/S-specific cyclin-E): WBPaper00029347
- daf-3 (Smad protein daf-3): WBPaper00002915
- nhr-25 (Nuclear hormone receptor family member nhr-25): WBPaper00028371

Structure: Z4.p hermaphrodite
cell, posterior descendent of Z4, in hermaphrodite.
Identifier: WBbt:0007024
Parent terms: is a post-embryonic cell
